Organism: Danio rerio
Source: Gene Ontology annotations
Aspect: biological process
Further genes annotated only to more specific terms: 552
Evidence codes: IEA electronic annotation

Genes annotated directly: involved in, IEA (17):
- crx (cone-rod homeobox)
- otx1 (orthodenticle homeobox 1)
- otx2a (orthodenticle homeobox 2a)
- otx2b (orthodenticle homeobox 2b)
- plxna2 (plexin A2)
- prox1a (prospero homeobox 1a)
- sall1a (spalt-like transcription factor 1a)
- sall1b (spalt-like transcription factor 1b)
- sall3a (spalt-like transcription factor 3a)
- sall3b (spalt-like transcription factor 3b)
- sema3aa (sema domain, immunoglobulin domain (Ig), short basic domain, secreted, (semaphorin) 3Aa)
- sema3ab (sema domain, immunoglobulin domain (Ig), short basic domain, secreted, (semaphorin) 3Ab)
- sema3b (sema domain, immunoglobulin domain (Ig), short basic domain, secreted, (semaphorin) 3B)
- sema3c (sema domain, immunoglobulin domain (Ig), short basic domain, secreted, (semaphorin) 3C)
- sema3d (sema domain, immunoglobulin domain (Ig), short basic domain, secreted, (semaphorin) 3D)
- shha (sonic hedgehog signaling molecule a)
- si:dkey-49n23.1 (si:dkey-49n23.1)

GO term: tube development
The process whose specific outcome is the progression of a tube over time, from its initial formation to a mature structure. Epithelial and endothelial tubes transport gases, liquids and cells from one site to another and form the basic structure of many organs and tissues including lung and trachea, kidney, the mammary gland, the vascular system and the gastrointestinal and urinary-genital tracts.
Identifier: GO:0035295
Parent terms: is a anatomical structure development; part of multicellular organism development
Child terms with annotated genes: neural tube development (86); respiratory tube development (6); embryonic heart tube development (119); tube morphogenesis (420); digestive tract development (84); semicircular canal development (18); common bile duct development (14); paramesonephric duct development (1); renal tubule development (31); otic vesicle development (42); mesonephric tubule development (5); nephric duct development (10)
